# autosomal recessive axonal Charcot-Marie-Tooth disease with vocal cord paresis

Organism: Homo sapiens
Source: Alliance of Genome Resources disease annotations
Evidence codes: IAGP association of genotype and phenotype

A Charcot-Marie-Tooth disease type 4 that is characterized by the absence of sensory loss with an onset age of 15 to 25 years and that has material basis in heterozygous mutation in the gene encoding heat-shock 22-kD protein-8 (HSPB8) on chromosome 12q24.

Associated genes (1):
- GDAP1 (ganglioside induced differentiation associated protein 1): implicated, IAGP

Identifier: DOID:0051028
Synonyms: Charcot-Marie-Tooth Disease Type 4A, Axonal Form; Charcot-Marie-Tooth neuropathy, axonal, with vocal cord paresis, autosomal recessive; Charcot-Marie-Tooth with vocal cord paresis; CMT2 WITH VOCAL CORD PARESIS, AUTOSOMAL RECESSIVE; NEUROPATHY, AXONAL, WITH VOCAL CORD PARESIS, AUTOSOMAL RECESSIVE
Parent terms: is a Charcot-Marie-Tooth disease type 4; is a autosomal recessive disease; is a Vocal Cord Paralysis
